Organism: Drosophila melanogaster
Source: Alliance of Genome Resources disease annotations
Evidence codes: IEA electronic annotation

Associated genes (1):
- Bcs1 (Bcs1 chaperone): implicated via orthology, IEA based on BCS1 (Sce), BCS1L (Hsa)

Disease: Bjornstad syndrome
A syndrome that is characterized by early onset of hearing loss and hair loss due to pili torti, has material basis in homozygous or compound heterozygous mutation in the BCS1L gene on chromosome 2q35.
Identifier: DOID:0050677
Synonyms: BJS; deafness and pili torti, Bjornstad type; deafness-pili torti-hypogonadism syndrome; pili torti and nerve deafness; pili torti-deafness syndrome; pili torti-sensorineural hearing loss
Parent terms: is a autosomal recessive disease; is a sensorineural hearing loss; is a syndrome; is a hair disease; is a mitochondrial metabolism disease
